# congenital nonspherocytic hemolytic anemia 3

Organism: Mus musculus
Source: Alliance of Genome Resources disease annotations
Evidence codes: IEA electronic annotation

A congenital nonspherocytic hemolytic anemia that has material basis in homozygous or compound heterozygous mutation in the AK1 gene on chromosome 9q34.

Associated genes (1):
- Ak1 (adenylate kinase 1): implicated via orthology, IEA based on AK1 (Hsa)

Identifier: DOID:0051004
Synonyms: ADENYLATE KINASE DEFICIENCY; CNSHA3; Hemolytic Anemia due to Adenylate Kinase Deficiency
Parent terms: is a autosomal recessive disease; is a congenital nonspherocytic hemolytic anemia
